Relations of Homo sapiens TIGD3 in curated interaction databases, through Pathway Commons

TIGD3 interacts with ARHGEF11 (BioGRID) [PMID 33961781]; CTPS1 (IntAct/BioGRID) [PMID 28514442, 33961781]; CTPS2 (IntAct/BioGRID) [PMID 28514442, 33961781]; DDB2 (IntAct/BioGRID) [PMID 28514442, 33961781]; NAT16 (IntAct/BioGRID) [PMID 28514442, 33961781]; PNMA3 (IntAct/BioGRID) [PMID 32296183]; RALY (IntAct/BioGRID) [PMID 32296183]; RALYL (IntAct/BioGRID) [PMID 32296183]; SELENOT (BioGRID) [PMID 33961781]; TLE5 (IntAct/BioGRID) [PMID 32296183]; TOP3B (BioGRID) [PMID 35748872]; UBE2I (BioGRID) [PMID 32296183].